Mast cell, Lymphoid tissue
Homo sapiens, CellMarker 2.0

Cell Ontology: CL:0000097
Papers: Single-Cell Lymphocyte Heterogeneity in Advanced Cutaneous T-cell Lymphoma Skin Tumors. Clinical cancer research : an official journal of the American Association for 2019 (PMID 31010835)
Tissue: Lymphoid tissue
Condition: normal

Marker genes (1):
- TPSAB1 (tryptase alpha/beta 1): experiment (PMID 31010835)
